# VCAN

Organism: Homo sapiens
Source: miEAA, miRTarBase mature

microRNAs (24):
- hsa-miR-4666b
- hsa-miR-218-5p
- hsa-miR-507
- hsa-miR-4436b-5p
- hsa-miR-578
- hsa-miR-335-3p
- hsa-miR-3185
- hsa-miR-450b-5p
- hsa-miR-129-5p
- hsa-miR-5197-3p
- hsa-miR-23b-3p
- hsa-miR-545-3p
- hsa-miR-5003-3p
- hsa-miR-557
- hsa-miR-627-3p
- hsa-miR-6777-3p
- hsa-miR-643
- hsa-miR-361-3p
- hsa-miR-3680-3p
- hsa-miR-5011-3p
- hsa-miR-552-5p
- hsa-miR-103a-3p
- hsa-miR-302c-5p
- hsa-miR-107
